Disease: aortic valve disease 1
Species: Drosophila melanogaster
Database: Alliance of Genome Resources disease annotations
Description: A bicuspid aortic valve disease that has material basis in heterozygous mutation in the NOTCH1 gene on chromosome 9q34.
Identifier: DOID:0080333
Synonyms: AOVD1
Parent terms: is a autosomal dominant disease; is a bicuspid aortic valve disease; is a congenital heart disease; is a Calcification of Aortic Valve
Evidence codes: IEA electronic annotation

Associated genes (1):
- N (Notch): implicated via orthology, IEA based on NOTCH1 (Hsa)
